Compound: PD229879
Species: Homo sapiens
Database: Probes & Drugs

Targets (4):
- TDP1 (tyrosyl-DNA phosphodiesterase 1): biochemical pActivity 4.1
- RORC (RAR related orphan receptor C): biochemical pActivity 4.45
- GALR3 (galanin receptor 3): cellular pActivity 5.56
- NR2F2 (nuclear receptor subfamily 2 group F member 2): cellular pActivity 5.58
